GO term: negative regulation of lamellipodium assembly
Species: Sus scrofa
Database: Gene Ontology annotations
Description: Any process that decreases the rate, frequency or extent of the formation of a lamellipodium, a thin sheetlike extension of the surface of a migrating cell.
Identifier: GO:0010593
Parent terms: is a regulation of lamellipodium assembly; is a negative regulation of plasma membrane bounded cell projection assembly; is a negative regulation of lamellipodium organization
Regulates: negatively regulates lamellipodium assembly
Aspect: biological process
Evidence codes: IEA electronic annotation

Genes annotated directly (2):
- HRG (histidine rich glycoprotein): involved in, IEA
- SLIT2 (slit guidance ligand 2): involved in, IEA
